Organism: Homo sapiens
Source: ChEA3 tissue library, endocrine glands
Content: genes co-expressed with the factor in samples of this tissue

Co-expressed genes (300):
PPOX, INTS4, ECE2, PRDX3P1, TPT1P9, GAPDHP2, RP11-204K16.1, RP11-630I5.1, GAPDHP21, HSPD1P1, AC003080.4, RP11-771F20.1, CHCHD2P2, RPS3AP41, RP11-327P2.7, RP11-81A1.3, RPL18P13, RP11-512M8.5, RP11-977G19.10, GAPDHP64, RP11-92K2.2, CDH26, RP1-292B18.1, RP11-832N8.1, TUFMP1,
AC140076.1, GAPDHP63, FDPSP5, ELOBP2, RPL3P3, RP13-585F24.1, AC009948.7, RPL29P14, RP11-144L1.8, RP11-296P7.4, RPL29P28, GOT2P3, G6PC1, RPS23P9, RBBP4P5, RPS10P14, RPL23AP58, RP11-471B18.1, RPL35P1, MIX23P3, RP11-569A2.2, S100A11P2, TRAPPC2L, RP13-383K5.4, CTD-2267D19.4,
RP11-183G22.1, RP11-79D8.2, HNRNPKP2, ADCK5, PGAM1P2, ATP5MC2P4, RP11-84O12.2, NHP2P1, RPL13AP3, HSPE1P6, SLC25A5P3, RP11-373E16.1, TRIM61, RP11-415K20.1, TUBB4BP3, HMGN1P35, GCNA, RP11-255B23.1, TOMM22, GLRX2, AC021016.7, RPL31P28, POP7, RP11-369G6.2, ATP5MC2P1,
RPL21P39, TGM3, EEF1A1P17, SMARCE1P1, CHCHD2P8, RPS10P5, EEF1A1P1, QRSL1P3, CTB-162E12.1, PRR13P2, UBBP3, GSTA7P, ATP5MGP3, EEF1A1P34, H2AZP1, MYL6P5, MTCO1P45, ABCC6P2, TBCAP1, RP11-178D12.2, AC010132.11, AC074117.13, PRDX2P4, PPIAP2, STRADBP1,
NPM1P4, RAB6C-AS1, RP11-766H1.1, RHEBP1, BCRP1, RPP25L, RP11-1109M24.14, RP11-107F6.4, PRSS3P3, RPL3P8, ATP6V1E1P1, RP11-536C10.1, SMARCE1P6, RPL7P26, CAMK1G, RP11-543E8.2, TRAPPC2P3, CTD-2200P10.1, TUBB2B, IGHV7-81, GAPDHP19, IMPG1, EI24P2, CTD-2194F4.2, RPL19P21,
RPL32P9, RPL23AP41, FTLP17, MTX1LP, RPL35AP35, RP11-736N17.11, PGAM4, FTCD, ALG1L15P, LRRC37A13P, PHB1P4, HMGN1P3, RP11-49K24.6, CIAO2A, EEF1AKMT1, SNRPD2P1, FDPSP3, RP11-247I13.3, RP11-62J1.3, RBBP4P1, RP11-430L17.1, ELOVL3, RPSAP3, CTD-2501B8.5, RPS15AP1,
RPS15AP17, S100P, HSPB1P2, CLEC4GP1, RP11-436J20.1, RPS3AP49, RGS22, RP11-264F23.1, ABC13-48559800H2.1, TNNI3, AC007386.3, PINX1, GAPDHP61, ANKRD31, SLX9, HMGN2P36, RPL5P23, MUC5AC, RPL5P28, CTD-2587H24.4, PCID2, RPL17P50, FKBP1C, RPL10AP2, MRPS36P1,
CFHR4, RPL18AP16, RP11-14K2.1, NCBP2AS2, RPS2P55, RP11-79L9.2, AC104532.2, CSTA, RP11-941H19.2, RP11-329A14.1, RPL5P3, PSEN2, RP4-734P14.4, RP4-706A16.3, EME1, RP4-575N6.2, ABCC11, RPL32P29, RP11-79E3.1, RP11-24H1.1, MSRB1, TUBB8P9, GAPDHP38, CD58, RBBP4P4,
AC010733.5, CHCHD2P7, PIGM, GSTA12P, HSPD1P5, TMX2-CTNND1, RPLP1P11, RP11-449L13.2, RP11-115A15.2, RP11-401L13.4, CSTF3, RP11-190C22.1, AC016734.2, RP11-137N23.1, ELAVL2, IFI27L1, RPL17P33, RP11-889L3.4, SPRY3, ATP5F1BP1, LEKR1, NOL4L, FOXP3, SPAG4, ARF4P1,
ACOT7, ZNF222, ANAPC7, EEF1A1P30, RPL36AP51, RPL13P6, C16orf86, C14orf119, RANP1, PIGH, FAM229B, RPS18P13, FHIT, ETHE1, GAPDHP23, RPL7AP11, RP11-133N21.7, MRPL16, SLC25A35, PIERCE1, DDX28, DUSP26, ALG1, MRPL58, RP11-824M15.3,
NDUFA7, RP11-36C20.1, PQBP1, RPL5P24, SERINC4, RP11-274E7.2, PAH, HSPE1P8, NAXD, DCLRE1B, GET1, RP11-514P8.7, PPP4R1L, RPL4P1, NTHL1, RPS7P11, CASP14, PPIAP13, ABCC6P1, RP11-346C16.4, LSM2, BCRP3, AKR1B1P4, CCDC12, POMGNT2,
ZIM3, MAPK7, OR7E59P, APBB3, RP11-367G18.2, BIRC2, ZSCAN16, RPSAP61, SUV39H2, FDX2, IFT74, AQP8, H3-5, SLC66A1, RPL5P29, LDHAP4, PSMB4, PRR13P5, RPL7AP4, RPS17P5, TFB1M, CTD-3214H19.4, RP11-153M3.1, AMZ2P1, RP11-820K3.3

Transcription factor: ZNF195 (zinc finger protein 195)
